PMC6237046-11658 2018 120 MOESM5 ESM.xlsx-Sheet1-Table 5 Down Regulated DEGs Of GSE2280 Associated Study
Homo sapiens, Enrichr library Rummagene signatures

Study: PMC6237046, GSE2280
Set type: gene sets mined from supplementary tables of open-access papers
Resource: https://rummagene.com/

Labelled down (476):
AAGAB, ABCD3, ABHD6, ABLIM1, ACAT2, ACTA1, ACTN2, ACTR6, ADH7, ADORA2B, AGL, AGR2, AHDC1, AKR1B10, AKR1B15, AKTIP, ALDH3A1, ALDH3A2, AMD1, ANGPTL3, ANKEF1, ANKRD1, ANXA1, AOPEP, AP1AR,
AP4M1, APTX, ARFGEF2, ARHGEF12, ARPP19, ASIP, ATP1B4, ATP5MC1, ATP5MC3, B4GALT4, BAG1, BARD1, BCAS2, BLTP3B, BLZF1, BMP8A, BMP8B, BRAP, BRCA1, BRD7, BRWD1, BTBD1, BTC, BUB1B-PAK6, BUD31,
CAAP1, CACNA2D3, CADM4, CAMK2A, CAMSAP1, CAPZA2, CASS4, CBR3, CCDC88C, CCNE2, CDC37L1, CDC6, CDK5RAP2, CDX2, CEACAM1, CEACAM5, CEACAM6, CEACAM7, CEBPG, CEMIP, CENPN, CEP76, CHAF1B, CHMP5, CHST7,
CKM, CKMT1A, CKMT1B, CKS2, CLCN2, CLDN7, CLXN, CMC2, CNIH4, COBL, COQ2, COX11, COX5A, COX7A2, COX7A2P2, COX7B, CPEB3, CRIPT, CRISP2, CRNN, CRYBB2, CSNK2A1, CSNK2A3, CSRP3, CSTA,
CSTB, CSTF1, CSTF2, CTPS1, CYB5R2, CYP4B1, DBF4, DBI, DCAF10, DCTPP1, DEGS1, DENND10, DENND10P1, DHRS11, DIO2, DLD, DMAC2, DNAJB4, DNAJB6, DONSON, DPM3, DSC3, DXO, DYNC2LI1, DYNLL1,
E2F6, E2F8, ECHDC3, ECM1, ECPAS, ECT2, EIF4E, ELOVL6, EMP2, ENDOG, ENTREP3, EPCAM, ERI2, ETFA, EZH2, F12, FABP3, FANCI, FBXO5, FBXW10, FBXW10B, FDFT1, FGF17, FGFBP1, FGFR2,
FGFR3, FMR1, FOXE1, FOXE3, FRK, GCLM, GINS3, GOT2, GPR37, GPSM2, GPX2, GRIP1, GYPA, GYPB, GYPE, HAT1, HAUS6, HDAC2, HIGD1A, HINFP, HLF, HMGCS1, HOPX, HPSE, HRAS,
HSF2, HSPA14, HSPA4L, IDH3A, IFRD1, IFT74, IFT81, IGFBP2, IL13RA2, IL1R2, IL20RA, IPPK, ISL1, KATNBL1, KCNK1, KCNS3, KCTD3, KHK, KIAA1614, KIF11, KIF15, KIF18A, KLHL21, KLHL41, KLRC2,
KLRC4, KRT13, KRT35, KRT4, LAMTOR3, LIN7C, LIPF, LRIF1, LRP8, LRRC1, LRRD1, LSM4, LSM8, MAFG, MAGEB1, MAGEB2, MAGEB4, MAPK13, MAPK6, MATCAP2, MCUR1, MED17, METTL18, MIS12, MKKS,
MMP17, MORC3, MPHOSPH6, MPZL2, MREG, MRPL42, MSH2, MSMO1, MTERF1, MTHFS, MTM1, MYBPC1, MYBPH, MYCL, MYCLP1, MYH2, MYL1, MYL11, MYL2, MYNN, MYOT, MYOZ2, NAB1, NARS1, NCBP1,
NCKAP1, NDC80, NDUFA5, NDUFAB1, NDUFAF4, NFE2L2, NKX2-5, NLGN4X, NLGN4Y, NOD2, NSDHL, NTRK2, NUCB2, NUDT1, NUSAP1, NXF3, NXT2, OARD1, OBSCN, OCLN, ODC1, OMD, OR2J1, OR2J2, OR2J3,
ORC4, ORC5, OVGP1, PACSIN3, PAFAH1B3, PAK6, PARPBP, PBK, PCDHGA11, PDCD10, PGBD5, PHKA1, PHLDA2, PIN1, PINLYP, PIR, PKP4, PLA2G3, PLA2G4A, PLAA, PLCE1, POLD2, POLE3, POLR2I, POLR3F,
POLR3K, PPIP5K1, PPM1B, PPP1CB, PPP1R26, PPP1R3D, PPP2R5A, PRC1, PRDM14, PRDX2, PRELID3B, PRICKLE3, PRIM1, PRKG1, PRSS1, PRSS16, PRSS2, PRSS3, PRSS3P2, PSG1, PSG3, PSG4, PSG6, PSG7, PSG8,
PSG9, PSMA1, PSMA2, PTK6, PTPN20, PTPRZ1, PUS3, PUS7, PUS7L, RAB11A, RAB27B, RAB33B, RAB40A, RAB40AL, RAB40B, RAC3, RANBP6, RAP1GAP2, RAPGEFL1, RASIP1, RBBP8, RBFA, RBL1, RBM48, RBP3,
RCN2, RFX7, RINT1, RITA1, RMI1, RMND5A, RNF141, RP2, RPAP3, RPF1, RPUSD2, RRAD, RRM2, RYR1, SACS, SAR1B, SERPINB2, SERPINC1, SIX3, SKA1, SKP2, SLBP, SLC12A1, SLC12A5, SLC25A10,
SLC2A8, SMAD6, SMC2, SMPX, SMU1, SNAPC5, SNRPD1, SNRPG, SNRPGP15, SOX11, SPAST, SPATA7, SPC25, SPRR3, SQOR, STIL, STOML1, STXBP3, STYK1, SULT1E1, SUSD4, SYNM, SYPL1, TAF13, TAF1A,
TCAP, TEF, TGM1, TGM3, TIMM22, TIPIN, TJP2, TLE1, TMEM106B, TMEM14A, TMEM177, TMEM38B, TNNC1, TNNI1, TNNI2, TOM1L1, TOPORS, TOX3, TRAF2, TRAIP, TRIM16, TRIM16L, TRIM29, TRIM9, TSPAN13,
TTC39A, TUBA8, TUBD1, TWF1, TXN, UBA3, UBAC1, UCHL5, UEVLD, UGT2B10, UGT2B11, UGT2B15, UGT2B17, UGT2B28, UGT2B4, UGT2B7, UNC119B, UPK2, UQCRH, UQCRHL, USP1, USP46, VBP1, VPS4B, VRK2,
VSNL1, WASL, WIF1, WNT2B, WNT5A, WSB2, XK, XPA, YES1, ZDHHC11, ZDHHC11B, ZDHHC13, ZFP30, ZFX, ZMYM1, ZNF184, ZNF189, ZNF277, ZNF574, ZNG1A, ZNG1B, ZNG1C, ZNG1E, ZNG1F, ZWINT,
ZZZ3
